Organism: Rattus norvegicus
Source: Gene Ontology annotations
Aspect: biological process
Evidence codes: IDA direct assay; IEA electronic annotation; IEP expression pattern; IMP mutant phenotype; ISO sequence orthology

Genes annotated directly (15):
- Abcc2 (ATP binding cassette subfamily C member 2): acts upstream of or within, ISO
- Alad (aminolevulinate dehydratase): involved in, IEP PMID:17881112
- Alb (albumin): involved in, IEP PMID:17184894
- Arg2 (arginase 2): involved in, IEP PMID:17874066
- Bsg (basigin): involved in, IEP PMID:15917240
- Gatm (glycine amidinotransferase): involved in, IDA PMID:15600250
- Jund (JunD proto-oncogene, AP-1 transcription factor subunit): involved in, IEP PMID:29522201
- Mbp (myelin basic protein): involved in, IEP PMID:22835759
- mt-Cytb (cytochrome b, mitochondrial): involved in, IMP PMID:8512585
- Nos3 (nitric oxide synthase 3): involved in, IEP PMID:28980197
- Nr3c1 (nuclear receptor subfamily 3, group C, member 1): involved in, IEP PMID:17177174
- Pgam2 (phosphoglycerate mutase 2): involved in, IMP PMID:2850701
- Slc34a1 (solute carrier family 34 member 1): involved in, IEA; ISO
- Tat (tyrosine aminotransferase): involved in, IDA PMID:16307467
- Urod (uroporphyrinogen decarboxylase): involved in, IEP PMID:6482878

Further genes annotated to more specific terms (11):
- Nox1 (NADPH oxidase 1)
- Il4 (interleukin 4)
- Slc39a8 (solute carrier family 39 member 8)
- Aqp2 (aquaporin 2)
- Hsd3b1 (hydroxy-delta-5-steroid dehydrogenase, 3 beta- and steroid delta-isomerase 1)
- Nox4 (NADPH oxidase 4)
- Slc1a1 (solute carrier family 1 member 1)
- Ube2d3 (ubiquitin-conjugating enzyme E2D 3)
- Fn1 (fibronectin 1)
- Park7 (Parkinsonism associated deglycase)
- Aqp1 (aquaporin 1)

GO term: response to mercury ion
Any process that results in a change in state or activity of a cell or an organism (in terms of movement, secretion, enzyme production, gene expression, etc.) as a result of a mercury ion stimulus.
Identifier: GO:0046689
Synonyms: response to mercury
Parent terms: is a response to metal ion
Child terms with annotated genes: detoxification of mercury ion (3); cellular response to mercury ion (9)
